D-glucose binding
Xenopus tropicalis, Gene Ontology annotations

Binding to D-enantiomers of glucose.

Identifier: GO:0005536
Parent terms: is a monosaccharide binding
Aspect: molecular function
Evidence codes: IEA electronic annotation

Genes annotated directly: enables, IEA (6):
- gck (glucokinase (hexokinase 4))
- hk1 (hexokinase 1)
- hk3 (hexokinase 3)
- hkdc1 (hexokinase domain containing 1)
- hkdc1l (hexokinase domain containing 1 like)
- LOC100492955 (hexokinase-2)
